CAF-1 complex
Mus musculus, Gene Ontology annotations

A conserved heterotrimeric protein complex that promotes histone H3 and H4 deposition onto newly synthesized DNA during replication or DNA repair; specifically facilitates replication-dependent nucleosome assembly with the major histone H3 (H3.1). In many species the CAF-1 subunits are designated p150, p60, and p48.

Identifier: GO:0033186
Synonyms: chromatin assembly factor 1 complex
Parent terms: is a protein-containing complex
Aspect: cellular component
Evidence codes: IBA biological aspect of ancestor; IEA electronic annotation; ISO sequence orthology; ISS sequence or structural similarity

Genes annotated directly (3):
- Rbbp4 (retinoblastoma binding protein 4, chromatin remodeling factor): part of, ISS; IEA; ISO
- Chaf1b (chromatin assembly factor 1, subunit B): part of, ISS; IBA; IEA; ISO
- Chaf1a (chromatin assembly factor 1, subunit A): part of, ISS; IBA; IEA; ISO
